# immunodeficiency 82

Organism: Xenopus laevis
Source: Alliance of Genome Resources disease annotations
Evidence codes: IEA electronic annotation

A primary immunodeficiency disease that is characterized by recurrent infections with various organisms, as well as noninfectious inflammation manifest as lymphocytic organ infiltration with gastritis, colitis, and lung, liver, CNS, or skin disease and and that has material basis in heterozygous mutation in the SYK gene on chromosome 9q22.

Associated genes (2):
- syk.S (spleen tyrosine kinase S homeolog): implicated via orthology, IEA based on SYK (Hsa)
- syk.L (spleen tyrosine kinase L homeolog): implicated via orthology, IEA based on SYK (Hsa)

Identifier: DOID:0061053
Synonyms: IMD82; immunodeficiency 82 with systemic inflammation
Parent terms: is a autosomal dominant disease; is a primary immunodeficiency disease; is a Inflammation
